multivesicular body organization
Arabidopsis thaliana, Gene Ontology annotations

A process that is carried out at the cellular level which results in the assembly, arrangement of constituent parts, or disassembly of a multivesicular body. A multivesicular body is a type of late endosome in which regions of the limiting endosomal membrane invaginate to form internal vesicles; membrane proteins that enter the internal vesicles are sequestered from the cytoplasm.

Identifier: GO:0036257
Synonyms: MVB organization
Parent terms: is a endosome organization
Child terms with annotated genes: multivesicular body assembly (1)
Aspect: biological process
Evidence codes: IMP mutant phenotype

Genes annotated directly (1):
- AT1G15130 (Endosomal targeting BRO1-like domain-containing protein): involved in, IMP PMID:26324913

Further genes annotated to more specific terms (1):
- AT1G20110 (RING/FYVE/PHD zinc finger superfamily protein)
